GO term: POU domain binding
Species: Canis lupus familiaris
Database: Gene Ontology annotations
Description: Binding to a POU domain of a protein. The POU domain is a bipartite DNA binding domain composed of two subunits separated by a non-conserved region of 15-55 amino acids; it is found in several eukaryotic transcription factors.
Identifier: GO:0070974
Parent terms: is a protein domain specific binding
Aspect: molecular function
Evidence codes: IEA electronic annotation

Genes annotated directly: enables, IEA (4):
- NFKBIZ (NFKB inhibitor zeta)
- POU2AF1 (POU class 2 homeobox associating factor 1)
- POU2AF2 (POU class 2 homeobox associating factor 2)
- POU2AF3 (POU class 2 homeobox associating factor 3)
